PE(22:2(13Z,16Z)/20:4(8Z,11Z,14Z,17Z))
Homo sapiens, Harmonizome dataset HMDB Metabolites of Enzymes

Link: http://www.hmdb.ca/metabolites/HMDB09565
Set type: metabolite
Association: protein-metabolite associations by manual literature curation
Measurement: association by literature curation

Genes (42):
- ABHD4 (abhydrolase domain containing 4, N-acyl phospholipase B)
- ATP10A (ATPase phospholipid transporting 10A (putative))
- ATP10B (ATPase phospholipid transporting 10B (putative))
- ATP10D (ATPase phospholipid transporting 10D (putative))
- ATP11A (ATPase phospholipid transporting 11A)
- ATP11B (ATPase phospholipid transporting 11B (putative))
- ATP11C (ATPase phospholipid transporting 11C (ATP11C blood group))
- ATP8A1 (ATPase phospholipid transporting 8A1)
- ATP8A2 (ATPase phospholipid transporting 8A2)
- ATP8B1 (ATPase phospholipid transporting 8B1)
- ATP8B2 (ATPase phospholipid transporting 8B2)
- ATP8B3 (ATPase phospholipid transporting 8B3)
- ATP8B4 (ATPase phospholipid transporting 8B4 (putative))
- ATP9A (ATPase phospholipid transporting 9A)
- CEPT1 (choline/ethanolamine phosphotransferase 1)
- NAPEPLD (N-acyl phosphatidylethanolamine phospholipase D)
- PEBP1 (phosphatidylethanolamine binding protein 1)
- PEBP4 (phosphatidylethanolamine binding protein 4)
- PEMT (phosphatidylethanolamine N-methyltransferase)
- PISD (phosphatidylserine decarboxylase)
- PLA2G10 (phospholipase A2 group X)
- PLA2G12B (phospholipase A2 group XIIB)
- PLA2G1B (phospholipase A2 group IB)
- PLA2G2D (phospholipase A2 group IID)
- PLA2G2E (phospholipase A2 group IIE)
- PLA2G2F (phospholipase A2 group IIF)
- PLA2G3 (phospholipase A2 group III)
- PLA2G4A (phospholipase A2 group IVA)
- PLA2G4B (phospholipase A2 group IVB)
- PLA2G5 (phospholipase A2 group V)
- PLA2G6 (phospholipase A2 group VI)
- PLD1 (phospholipase D1)
- PLD2 (phospholipase D2)
- PLD3 (phospholipase D family member 3)
- PLD4 (phospholipase D family member 4)
- PLSCR1 (phospholipid scramblase 1)
- PLSCR2 (phospholipid scramblase 2)
- PLSCR3 (phospholipid scramblase 3)
- PLSCR4 (phospholipid scramblase 4)
- PLSCR5 (phospholipid scramblase family member 5)
- PLTP (phospholipid transfer protein)
- SELENOI (selenoprotein I)
